microRNA set: NONMMUG020135
Species: Mus musculus
Database: miEAA, NPInter mature

microRNAs (4):
mmu-miR-544-5p mmu-miR-590-5p mmu-miR-378a-3p mmu-miR-486a-5p
